Organism: Xenopus laevis
Source: Gene Ontology annotations
Aspect: molecular function
Evidence codes: IEA electronic annotation; ISS sequence or structural similarity

Genes annotated directly (2):
- atm.L (ATM serine/threonine kinase L homeolog): enables, ISS
- pik3c3.L (phosphatidylinositol 3-kinase catalytic subunit type 3 L homeolog): enables, IEA; ISS

Genes annotated directly: enables, IEA (6):
pik3cb.L, pik3cb.S, pik3ca.S, pik3c2a.S, pik3cg.S, pik3c2a.L

GO term: 1-phosphatidylinositol-3-kinase activity
Catalysis of the reaction: a 1-phosphatidyl-1D-myo-inositol + ATP = a 1-phosphatidyl-1D-myo-inositol 3-phosphate + ADP + H+.
Identifier: GO:0016303
Synonyms: 1-phosphatidylinositol 3-kinase activity; PI3-kinase activity; PI3K; PtdIns-3-kinase activity
Parent terms: is a phosphatidylinositol kinase activity
